Osteichthyes
Gallus gallus, miEAA, MirGeneDB node locus precursor

microRNAs (6):
gga-mir-187, gga-mir-726, gga-mir-458a, gga-mir-460b, gga-mir-489, gga-mir-460a
